Organism: Homo sapiens
Source: Harmonizome dataset ENCODE Histone Modification Site Profiles
Set type: histone modification site profile
Association: gene-histone modification site profile associations by modification of histone near gene in cell line
Measurement: histone DNA-binding by ChIP-seq

Genes (2162):
A2M, A4GALT, AAAS, AACS, AADAT, AAGAB, AAK1, AAMDC, AAMP, AANAT, AAR2, AARD, AARS1, AARS2, AARSD1, AASDH, AASDHPPT, AASS, AATF, ABAT, ABCA1, ABCA11P, ABCA17P, ABCA2, ABCA3,
ABCA5, ABCA6, ABCA7, ABCA8, ABCB10, ABCB4, ABCB6, ABCB7, ABCB8, ABCB9, ABCC1, ABCC10, ABCC2, ABCC3, ABCC4, ABCC5, ABCD1, ABCD2, ABCD3, ABCD4, ABCE1, ABCF2, ABCF3, ABCG2, ABCG4,
ABHD1, ABHD10, ABHD11, ABHD12, ABHD12B, ABHD13, ABHD14A, ABHD14A-ACY1, ABHD14B, ABHD15, ABHD17A, ABHD17B, ABHD17C, ABHD18, ABHD2, ABHD3, ABHD4, ABHD5, ABHD6, ABHD8, ABI1, ABI2, ABI3, ABI3BP, ABL1,
ABL2, ABLIM1, ABLIM2, ABLIM3, ABRACL, ABT1, ABTB1, ABTB2, ABTB3, ACAA1, ACAA2, ACACA, ACAD10, ACAD11, ACAD8, ACAD9, ACADL, ACADM, ACADS, ACADSB, ACAP2, ACAP3, ACAT1, ACAT2, ACBD3,
ACBD4, ACBD5, ACBD6, ACBD7, ACCS, ACD, ACE, ACER2, ACER3, ACHE, ACIN1, ACKR3, ACKR4, ACLY, ACO1, ACO2, ACOT1, ACOT12, ACOT13, ACOT2, ACOT4, ACOT7, ACOT8, ACOT9, ACOX1,
ACOX2, ACOX3, ACP1, ACP2, ACP3, ACP6, ACSF2, ACSF3, ACSL1, ACSL3, ACSL4, ACSL6, ACSM3, ACSS1, ACSS2, ACSS3, ACTA2, ACTB, ACTC1, ACTG1, ACTG2, ACTL10, ACTL6A, ACTMAP, ACTN1,
ACTN2, ACTN3, ACTR10, ACTR1A, ACTR1B, ACTR2, ACTR3, ACTR3B, ACTR5, ACTR6, ACTR8, ACTRT3, ACVR1, ACVR1B, ACVR1C, ACVR2A, ACVR2B, ACVRL1, ACY1, ACY3, ACYP1, ACYP2, ADA, ADAM10, ADAM11,
ADAM12, ADAM15, ADAM17, ADAM19, ADAM22, ADAM23, ADAM32, ADAM33, ADAMTS10, ADAMTS12, ADAMTS14, ADAMTS15, ADAMTS17, ADAMTS19, ADAMTS2, ADAMTS3, ADAMTS4, ADAMTS5, ADAMTS6, ADAMTS7, ADAMTS8, ADAMTS9, ADAMTS9-AS2, ADAMTSL3, ADAMTSL4,
ADAMTSL5, ADAP1, ADAP2, ADAR, ADARB1, ADAT1, ADAT2, ADAT3, ADCK1, ADCK2, ADCK5, ADCY1, ADCY3, ADCY4, ADCY5, ADCY6, ADCY8, ADCY9, ADD1, ADD2, ADGB, ADGRA3, ADGRB2, ADGRB3, ADGRD1,
ADGRD2, ADGRE2, ADGRE5, ADGRF3, ADGRG6, ADGRL1, ADGRL4, ADGRV1, ADH1B, ADH5, ADHFE1, ADI1, ADIPOR1, ADIPOR2, ADIRF, ADISSP, ADK, ADM, ADM2, ADNP, ADNP2, ADO, ADORA1, ADORA2A-AS1, ADORA2B,
ADPGK, ADPRH, ADPRM, ADPRS, ADRA1A, ADRA1B, ADRA1D, ADRA2A, ADRA2B, ADRA2C, ADRB2, ADRM1, ADSL, ADSS1, ADSS2, AEBP1, AEBP2, AEN, AFAP1, AFAP1L1, AFAP1L2, AFF1, AFF2, AFF4, AFG3L1P,
AFG3L2, AFMID, AFTPH, AGA, AGAP1, AGAP11, AGAP3, AGBL2, AGBL3, AGBL4, AGBL5, AGFG1, AGFG2, AGGF1, AGK, AGL, AGMAT, AGO1, AGO2, AGO3, AGO4, AGPAT1, AGPAT2, AGPAT3, AGPAT4,
AGPAT5, AGPS, AGRN, AGT, AGTPBP1, AGTR1, AGTRAP, AHCTF1, AHCY, AHCYL1, AHCYL2, AHI1, AHNAK, AHNAK2, AHSA1, AHSA2P, AIDA, AIF1L, AIFM1, AIFM2, AIFM3, AIG1, AIMP1, AIMP2, AIP,
AIRIM, AJM1, AK1, AK2, AK3, AK4, AK5, AK7, AK8, AK9, AKAP1, AKAP10, AKAP11, AKAP12, AKAP13, AKAP17A, AKAP5, AKAP7, AKAP8, AKAP8L, AKAP9, AKIP1, AKIRIN1, AKIRIN2, AKR1A1,
AKR1B1, AKR1B15, AKR1C1, AKR1E2, AKR7A2, AKR7A3, AKT1, AKT1S1, AKT2, AKT3, AKTIP, ALAD, ALAS1, ALCAM, ALDH16A1, ALDH18A1, ALDH1A1, ALDH1A2, ALDH1A3, ALDH1B1, ALDH1L1, ALDH1L2, ALDH2, ALDH3A2, ALDH4A1,
ALDH5A1, ALDH6A1, ALDH7A1, ALDH9A1, ALDOA, ALDOC, ALG1, ALG10, ALG10B, ALG11, ALG12, ALG13, ALG14, ALG2, ALG3, ALG5, ALG6, ALG8, ALG9, ALK, ALKBH1, ALKBH2, ALKBH3, ALKBH4, ALKBH5,
ALKBH6, ALKBH7, ALKBH8, ALMS1, ALPK1, ALS2, ALS2CL, ALX1, ALYREF, AMACR, AMBRA1, AMD1, AMDHD1, AMDHD2, AMER1, AMFR, AMIGO1, AMIGO2, AMIGO3, AMMECR1L, AMN, AMN1, AMOT, AMOTL1, AMPD2,
AMPD3, AMPH, AMZ2, AMZ2P1, ANAPC1, ANAPC10, ANAPC11, ANAPC13, ANAPC15, ANAPC16, ANAPC2, ANAPC4, ANAPC5, ANAPC7, ANG, ANGEL1, ANGEL2, ANGPT1, ANGPT2, ANGPTL1, ANGPTL2, ANGPTL4, ANGPTL5, ANK2, ANK3,
ANKAR, ANKDD1A, ANKEF1, ANKFY1, ANKH, ANKHD1, ANKHD1-EIF4EBP3, ANKIB1, ANKLE1, ANKLE2, ANKMY1, ANKRA2, ANKRD11, ANKRD13A, ANKRD13B, ANKRD13C, ANKRD13D, ANKRD16, ANKRD17, ANKRD18A, ANKRD18B, ANKRD18DP, ANKRD19P, ANKRD24, ANKRD26,
ANKRD27, ANKRD28, ANKRD29, ANKRD30BL, ANKRD31, ANKRD33, ANKRD33B, ANKRD34A, ANKRD34B, ANKRD35, ANKRD36, ANKRD36B, ANKRD36BP2, ANKRD37, ANKRD39, ANKRD40, ANKRD42, ANKRD44, ANKRD45, ANKRD46, ANKRD49, ANKRD50, ANKRD52, ANKRD53, ANKRD54,
ANKRD6, ANKRD63, ANKRD65, ANKRD9, ANKS1A, ANKS1B, ANKS3, ANKS6, ANKZF1, ANLN, ANO10, ANO2, ANO3, ANO4, ANO5, ANO6, ANO8, ANO9, ANOS1, ANP32A, ANP32B, ANP32E, ANPEP, ANTXR1, ANTXR2,
ANXA1, ANXA11, ANXA2R, ANXA3, ANXA4, ANXA7, AOPEP, AOX1, AP1AR, AP1B1, AP1G1, AP1G2, AP1M1, AP1S1, AP1S2, AP1S3, AP2A1, AP2A2, AP2B1, AP2M1, AP2S1, AP3B1, AP3B2, AP3D1, AP3M1,
AP3M2, AP3S1, AP3S2, AP4B1, AP4E1, AP4M1, AP4S1, AP5M1, AP5S1, AP5Z1, APAF1, APBA1, APBA3, APBB1, APBB1IP, APBB2, APBB3, APC, APCDD1, APCDD1L, APEH, APEX1, APEX2, APH1A, APH1B,
API5, APIP, APLF, APLN, APLP1, APLP2, APMAP, APOA1, APOBEC3B, APOBEC3C, APOBEC3D, APOBEC3F, APOBEC3G, APOC1, APOL1, APOL2, APOL6, APOM, APOO, APOOL, APP, APPBP2, APPL1, APPL2, APRT,
APTX, AQP1, AQP11, AQP3, AQR, ARAF, ARAP1, ARAP2, ARAP3, ARC, ARCN1, AREG, AREL1, ARF1, ARF3, ARF4, ARF5, ARFGAP1, ARFGAP2, ARFGAP3, ARFGEF1, ARFGEF2, ARFGEF3, ARFIP1, ARFIP2,
ARFRP1, ARG2, ARGLU1, ARHGAP1, ARHGAP10, ARHGAP11A, ARHGAP11B, ARHGAP12, ARHGAP18, ARHGAP19, ARHGAP19-SLIT1, ARHGAP20, ARHGAP22, ARHGAP23, ARHGAP24, ARHGAP26, ARHGAP29, ARHGAP31, ARHGAP33, ARHGAP4, ARHGAP42, ARHGAP44, ARHGAP5, ARHGAP5-AS1, ARHGAP6,
ARHGDIA, ARHGDIB, ARHGEF1, ARHGEF10, ARHGEF10L, ARHGEF11, ARHGEF12, ARHGEF18, ARHGEF2, ARHGEF25, ARHGEF26, ARHGEF26-AS1, ARHGEF28, ARHGEF3, ARHGEF37, ARHGEF39, ARHGEF40, ARHGEF6, ARHGEF7, ARHGEF9, ARID1A, ARID1B, ARID2, ARID3A, ARID3B,
ARID3C, ARID4A, ARID4B, ARID5A, ARID5B, ARIH1, ARIH2, ARIH2OS, ARK2N, ARL1, ARL10, ARL13B, ARL14EP, ARL15, ARL16, ARL2, ARL2-SNX15, ARL2BP, ARL3, ARL4A, ARL4D, ARL5A, ARL5B, ARL5C, ARL6,
ARL6IP1, ARL6IP4, ARL6IP5, ARL6IP6, ARL8A, ARL8B, ARL9, ARMC1, ARMC10, ARMC2, ARMC3, ARMC5, ARMC6, ARMC7, ARMC8, ARMC9, ARMCX1, ARMCX2, ARMCX3, ARMCX4, ARMCX5, ARMCX5-GPRASP2, ARMCX6, ARMH1, ARMH3,
ARMH4, ARNT, ARNT2, ARPC1A, ARPC1B, ARPC2, ARPC3, ARPC4, ARPC4-TTLL3, ARPC5, ARPC5L, ARPIN, ARPIN-AP3S2, ARPP19, ARRB1, ARRB2, ARRDC1, ARRDC1-AS1, ARRDC2, ARRDC3, ARRDC4, ARSA, ARSB, ARSD, ARSI,
ARSK, ART3, ART5, ARTN, ARV1, ARVCF, AS3MT, ASAH1, ASAH2B, ASAP2, ASAP3, ASB1, ASB13, ASB16-AS1, ASB2, ASB3, ASB6, ASB7, ASB8, ASCC1, ASCC2, ASCC3, ASCL1, ASF1A, ASF1B,
ASGR1, ASH1L, ASH2L, ASIC1, ASL, ASNS, ASNSD1, ASPHD1, ASPHD2, ASPM, ASPN, ASPSCR1, ASRGL1, ASS1, ASTE1, ASTN1, ASTN2, ASXL1, ASXL2, ASXL3, ATAD1, ATAD2, ATAD2B, ATAD3A, ATAD3B,
ATAD5, ATE1, ATF1, ATF2, ATF3, ATF4, ATF5, ATF6, ATF6B, ATF7, ATF7IP, ATF7IP2, ATG10, ATG101, ATG12, ATG13, ATG14, ATG16L1, ATG16L2, ATG2A, ATG2B, ATG3, ATG4A, ATG4B, ATG4C,
ATG4D, ATG5, ATG7, ATG9A, ATIC, ATL1, ATL2, ATL3, ATM, ATMIN, ATOH7, ATOH8, ATOX1, ATP10A, ATP10D, ATP11A, ATP11B, ATP11C, ATP13A1, ATP13A2, ATP1A1-AS1, ATP1B1, ATP1B3, ATP2A1, ATP2A3,
ATP2B4, ATP5F1A, ATP5F1B, ATP5F1C, ATP5F1D, ATP5F1E, ATP5IF1, ATP5MC1, ATP5MC2, ATP5MC3, ATP5ME, ATP5MF, ATP5MF-PTCD1, ATP5MG, ATP5MJ, ATP5PB, ATP5PD, ATP5PF, ATP5PO, ATP6AP1, ATP6AP2, ATP6V0A1, ATP6V0A2, ATP6V0C, ATP6V0CP3,
ATP6V0D1, ATP6V0E1, ATP6V0E2, ATP6V1A, ATP6V1B2, ATP6V1C1, ATP6V1C2, ATP6V1D, ATP6V1E1, ATP6V1F, ATP6V1G1, ATP6V1G2, ATP6V1H, ATP7A, ATP7B, ATP8A1, ATP8A2, ATP8B2, ATP8B3, ATP9A, ATP9B, ATPAF1, ATPAF2, ATR, ATRAID,
ATRIP, ATRN, ATRNL1, ATRX, ATXN1, ATXN10, ATXN1L, ATXN2, ATXN2L, ATXN3, ATXN7, ATXN7L1, ATXN7L2, ATXN7L3, ATXN7L3B, AUH, AUNIP, AUP1, AURKA, AURKAIP1, AURKB, AUTS2, AVEN, AVL9, AVPI1,
AVPR1B, AVPR2, AXDND1, AXIN1, AXIN2, AZI2, AZIN1, AZIN2, B2M, B3GALNT1, B3GALNT2, B3GALT2, B3GALT5-AS1, B3GALT6, B3GAT2, B3GAT3, B3GLCT, B3GNT1, B3GNT2, B3GNT4, B3GNT5, B3GNT8, B3GNT9, B4GALNT1, B4GALNT2,
B4GALNT3, B4GALNT4, B4GALT2, B4GALT3, B4GALT4, B4GALT5, B4GALT6, B4GALT7, B9D1, B9D2, BAALC, BAALC-AS2, BABAM1, BABAM2, BACC1, BACE1, BACE2, BACH1, BACH2, BAD, BAG1, BAG2, BAG4, BAG5, BAGE,
BAGE2, BAGE3, BAGE4, BAGE5, BAHCC1, BAHD1, BAIAP2, BAIAP2L1, BAIAP3, BAK1, BAMBI, BANF1, BANK1, BANP, BAP1, BARD1, BARHL1, BARHL2, BARX2, BASP1, BATF2, BATF3, BAX, BAZ1A, BAZ1B,
BAZ2B, BBIP1, BBLN, BBOF1, BBS1, BBS10, BBS12, BBS2, BBS4, BBS5, BBS7, BBS9, BBX, BCAM, BCAP29, BCAP31, BCAR3, BCAS2, BCAS3, BCAS4, BCAT1, BCAT2, BCCIP, BCDIN3D, BCHE,
BCKDHA, BCKDHB, BCKDK, BCL10, BCL11A, BCL11B, BCL2, BCL2A1, BCL2L10, BCL2L11, BCL2L12, BCL2L13, BCL2L2, BCL2L2-PABPN1, BCL6B, BCL7A, BCL7B, BCL7C, BCL9, BCL9L, BCLAF1, BCO1, BCO2, BCOR, BCR,
BCRP2, BCS1L, BDH2, BDKRB1, BDKRB2, BDNF, BDNF-AS, BDP1, BEAN1, BECN1, BEND3, BEND4, BEND6, BEST4, BET1, BET1L, BEX2, BEX4, BEX5, BFAR, BFSP1, BGN, BHLHE22, BHLHE40, BHLHE41,
BHMT2, BICC1, BICD1, BICD2, BICDL1, BID, BIK, BIN1, BIRC2, BIRC3, BIRC5, BIRC6, BIVM, BKGD, BLCAP, BLM, BLMH, BLOC1S2, BLOC1S3, BLOC1S4, BLOC1S5, BLOC1S5-TXNDC5, BLOC1S6, BLVRA, BLVRB,
BLZF1, BMAL1, BMAL2, BMERB1, BMI1, BMP1, BMP2, BMP3, BMP6, BMP8A, BMP8B, BMPER, BMPR1A, BMPR1B, BMPR2, BMS1, BMS1P4, BNC1, BNIP1, BNIP2, BNIP3, BNIP3L, BOC, BOD1, BOD1L1,
BOK, BOK-AS1, BOLA1, BOLA3, BOLA3-DT, BOLL, BOP1, BORA, BORCS6, BORCS7, BORCS7-ASMT, BPGM, BPHL, BPNT1, BPTF, BRAF, BRAP, BRAT1, BRCA1, BRCA2, BRCC3, BRD1, BRD3, BRD7, BRD8,
BRD9, BRF1, BRF2, BRI3BP, BRINP2, BRINP3, BRIP1, BRIX1, BRK1, BRME1, BRMS1, BRMS1L, BROX, BRPF1, BRPF3, BRSK1, BRSK2, BRWD1, BRWD1-AS1, BRWD3, BSCL2, BSDC1, BSG, BSN, BSN-DT,
BSPRY, BST1, BTAF1, BTBD1, BTBD10, BTBD19, BTBD2, BTBD3, BTBD6, BTBD7, BTBD8, BTBD9, BTC, BTD, BTF3, BTF3L4, BTG2, BTG3, BTG4, BTN1A1, BTN2A1, BTN2A2, BTN2A3P, BTN3A1, BTN3A2,
BTN3A3, BTRC, BUB1, BUB1B, BUD13, BUD31, BYSL, BZW1, C10orf67, C10orf88, C10orf95, C11orf24, C11ORF48, C11orf52, C11orf58, C11orf65, C11orf68, C11orf71, C11orf87, C11orf91, C11orf96, C12orf43, C12orf56, C12orf57, C12orf60,
C12orf71, C14orf119, C14orf132, C14orf39, C14orf93, C15orf40, C15orf61, C16orf46, C16orf86, C16orf95, C17orf100, C17orf107, C17orf58, C17orf75, C18ORF21, C18orf32, C18orf54, C19orf12, C19orf25, C19orf44, C19orf47, C19orf48P, C19orf53, C19orf73, C1D,
C1GALT1, C1GALT1C1, C1orf115, C1orf122, C1orf159, C1orf174, C1orf21, C1orf216, C1orf220, C1orf35, C1orf50, C1orf52, C1orf53, C1orf54, C1orf56, C1orf74, C1QBP, C1QL1, C1QL3, C1QL4, C1QTNF1, C1QTNF2, C1QTNF4, C1QTNF6, C1R,
C1RL, C1RL-AS1, C1S, C20orf141, C20orf144, C20orf96, C21orf58, C21orf91, C21orf91-OT1, C22orf15, C22orf23, C22orf39, C2CD2, C2CD2L, C2CD3, C2CD4A, C2CD5, C2orf15, C2orf42, C2orf68, C2orf69, C2orf72, C2orf76, C3orf38, C3orf52,
C3orf62, C3orf70, C3orf80, C4orf33, C4orf36, C4orf46, C4orf51, C5orf15, C5orf22, C5orf24, C5orf34, C5orf52, C5orf63, C6orf120, C6orf132, C6orf141, C6orf52, C6orf62, C6orf89, C7orf25, C7orf57, C8G, C8orf33, C8orf34, C8orf44,
C8orf44-SGK3, C8orf48, C8orf58, C8orf76, C8orf82, C9orf163, C9orf40, C9orf43, C9orf50, C9orf72, C9orf78, C9orf85, CA11, CA12, CA13, CA14, CA2, CA5B, CA5BP1, CA7, CAAP1, CAB39, CAB39L, CABCOCO1, CABIN1,
CABLES1, CABLES2, CABP1, CABYR, CACFD1, CACHD1, CACNA1A, CACNA1C, CACNA1D, CACNA1G, CACNA1H, CACNA1S, CACNA2D1, CACNA2D3, CACNB1, CACNB2, CACNB3, CACNB4, CACNG4, CACTIN, CACTIN-AS1, CACUL1, CACYBP, CAD, CADM1,
CADM2, CADM4, CADPS, CADPS2, CAGE1, CALB2, CALCB, CALCOCO1, CALCOCO2, CALCRL, CALHM2, CALM1, CALM3, CALR, CALR3, CALY, CAMK1, CAMK1D, CAMK1G, CAMK2G, CAMK2N1, CAMK2N2, CAMKK1, CAMKK2, CAMKMT,
CAMLG, CAMSAP1, CAMSAP2, CAMTA1, CAMTA2, CAND1, CAND2, CANT1, CANX, CAP1, CAP2, CAPG, CAPN1, CAPN10, CAPN15, CAPN2, CAPN5, CAPN7, CAPNS1, CAPRIN2, CAPS2, CAPZA1, CAPZA2, CAPZB, CARD10,
CARD16, CARD19, CARD6, CARD8, CARD9, CARF, CARHSP1, CARINH, CARM1, CARNMT1, CARS1, CARS2, CASC15, CASC2, CASC3, CASD1, CASK, CASKIN2, CASP10, CASP12, CASP2, CASP3, CASP4, CASP6, CASP7,
CASP8, CASP8AP2, CASP9, CAST, CASZ1, CAT, CATSPER2P1, CATSPERD, CATSPERE, CATSPERG, CATSPERT, CAV2, CBARP, CBFA2T2, CBFB, CBL, CBLB, CBLL1, CBLN3, CBR1, CBR3, CBR4, CBS, CBX1, CBX2,
CBX3, CBX3P2, CBX4, CBX5, CBX6, CBX7, CBX8, CBY1, CC2D1A, CC2D1B, CC2D2A, CC2D2B, CCAR1, CCAR2, CCDC102A, CCDC102B, CCDC106, CCDC107, CCDC110, CCDC112, CCDC117, CCDC12, CCDC121, CCDC122, CCDC124,
CCDC126, CCDC127, CCDC13, CCDC134, CCDC136, CCDC137, CCDC138, CCDC14, CCDC142, CCDC144BP, CCDC146, CCDC148, CCDC15, CCDC150, CCDC152, CCDC157, CCDC159, CCDC160, CCDC163, CCDC167, CCDC169, CCDC169-SOHLH2, CCDC170, CCDC171, CCDC174,
CCDC175, CCDC177, CCDC178, CCDC18, CCDC180, CCDC181, CCDC184, CCDC185, CCDC186, CCDC22, CCDC24, CCDC25, CCDC28A, CCDC28B, CCDC3, CCDC32, CCDC34, CCDC38, CCDC39, CCDC40, CCDC42, CCDC43, CCDC47, CCDC51, CCDC57,
CCDC59, CCDC6, CCDC61, CCDC62, CCDC66, CCDC68, CCDC69, CCDC7, CCDC71, CCDC71L, CCDC74A, CCDC74B, CCDC77, CCDC78, CCDC8, CCDC80, CCDC81, CCDC82, CCDC83, CCDC85A, CCDC85C, CCDC86, CCDC87, CCDC88A, CCDC88C,
CCDC89, CCDC9, CCDC90B, CCDC92, CCDC93, CCDC97, CCDC9B, CCK, CCL2, CCM2, CCNA1, CCNA2, CCNB1, CCNB1IP1, CCNB2, CCNC, CCND1, CCND2, CCND3, CCNDBP1, CCNE1, CCNE2, CCNF, CCNG1, CCNG2,
CCNH, CCNI, CCNI2, CCNJ, CCNJL, CCNK, CCNL2, CCNO, CCNT1, CCNT2, CCNYL1, CCP110, CCPG1, CCRL2, CCS, CCSAP, CCSER1, CCSER2, CCT2, CCT3, CCT4, CCT5, CCT6A, CCT6A2P, CCT6A3P,
CCT6B, CCT7, CCT8, CCZ1, CCZ1B, CD109, CD14, CD151, CD160, CD164, CD1D, CD200, CD248, CD274, CD276, CD2AP, CD2BP2, CD302, CD320, CD34, CD38, CD4, CD40, CD46, CD47,
CD55, CD58, CD63, CD68, CD72, CD82, CD83, CD8A, CD9, CD99L2, CD99P1, CDA, CDADC1, CDAN1, CDC123, CDC14A, CDC14B, CDC16, CDC20, CDC20B, CDC23, CDC25A, CDC25B, CDC25C, CDC26,
CDC27, CDC34, CDC37, CDC37L1, CDC40, CDC42, CDC42BPA, CDC42BPB, CDC42EP1, CDC42EP2, CDC42EP4, CDC42EP5, CDC42SE1, CDC42SE2, CDC45, CDC5L, CDC6, CDC7, CDC73, CDCA2, CDCA3, CDCA4, CDCA5, CDCA7, CDCA7L,
CDCA8, CDCP1, CDH11, CDH13, CDH18, CDH2, CDH24, CDH4, CDH6, CDHR2, CDIN1, CDIP1, CDIPT, CDK1, CDK10, CDK11A, CDK11B, CDK12, CDK13, CDK14, CDK15, CDK16, CDK17, CDK18, CDK19,
CDK2, CDK20, CDK2AP1, CDK4, CDK5, CDK5R1, CDK5R2, CDK5RAP1, CDK5RAP2, CDK5RAP3, CDK7, CDK8, CDK9, CDKAL1, CDKL1, CDKL2, CDKL3, CDKL4, CDKL5, CDKN1C, CDKN2A-AS1, CDKN2AIP, CDKN2C, CDKN2D, CDKN3,
CDNF, CDO1, CDON, CDPF1, CDR2L, CDRT15P3, CDS1, CDS2, CDT1, CDYL2, CEBPA, CEBPD, CEBPG, CEBPZ, CECR2, CELF1, CELF4, CELF6, CELSR1, CELSR2, CELSR3, CEMP1, CENATAC, CEND1, CENPB,
CENPBD1P, CENPC, CENPE, CENPF, CENPI, CENPK, CENPL, CENPM, CENPN, CENPO, CENPP, CENPQ, CENPS, CENPS-CORT, CENPU, CENPV, CENPW, CEP104, CEP112, CEP120, CEP126, CEP131, CEP135, CEP15, CEP152,
CEP162, CEP164, CEP170, CEP170B, CEP19, CEP192, CEP250, CEP290, CEP295, CEP350, CEP41, CEP44, CEP57, CEP57L1, CEP63, CEP68, CEP70, CEP72, CEP76, CEP78, CEP83, CEP85, CEP85L, CEP89, CEP97,
CEPT1, CERCAM, CERK, CERKL, CERS1, CERS2, CERS5, CERS6, CES1P1, CES2, CETN2, CETN3, CETN4P, CFAP119, CFAP161, CFAP184, CFAP20, CFAP206, CFAP20DC, CFAP210, CFAP221, CFAP263, CFAP276, CFAP298, CFAP299,
CFAP300, CFAP36, CFAP410, CFAP418, CFAP43, CFAP44, CFAP46, CFAP52, CFAP53, CFAP57, CFAP58, CFAP61, CFAP65, CFAP68, CFAP69, CFAP70, CFAP73, CFAP77, CFAP90, CFAP95, CFAP97, CFAP97D1, CFD, CFDP1, CFH,
CFI, CFL1, CFL1P1, CFL2, CFLAR, CFTR, CGB7, CGGBP1, CGN, CGNL1, CGREF1, CGRRF1, CH25H, CHAC1, CHAC2, CHAF1A, CHAF1B, CHAMP1, CHCHD1, CHCHD10, CHCHD2, CHCHD3, CHCHD4, CHCHD5, CHCHD6,
CHCHD7, CHCT1, CHD1L, CHD3, CHD6, CHD7, CHD8, CHD9, CHDH, CHEK1, CHEK2, CHEK2P2, CHERP, CHFR, CHGB, CHI3L2, CHIC1, CHKA, CHKB, CHKB-CPT1B, CHLSN, CHM, CHMP1A, CHMP1B, CHMP2A,
CHMP2B, CHMP3, CHMP4A, CHMP4B, CHMP4C, CHMP5, CHMP6, CHN1, CHN2, CHORDC1, CHP1, CHPF, CHPF2, CHPT1, CHRAC1, CHRD, CHRDL1, CHRM2, CHRNA5, CHRNA7, CHRNB1, CHRNB3, CHST1, CHST10, CHST11,
CHST12, CHST13, CHST14, CHST15, CHST2, CHST3, CHST6, CHST7, CHSY3, CHTF18, CHTF8, CHTOP, CHUK, CHURC1, CHURC1-FNTB, CIMIP5, CIMIP6, CIROZ, CLBA1, CLMB, COA8, COQ8A, COQ8B, COXFA4L3, CPAP,
CPLANE1, CRYBG1, CSTPP1, CYBC1, CYREN, CZIB, DCPH1, DEMA1, DEPP1, DEUP1, DGLUCY, DMAC2, DMAC2L, DNAAF19, DNAAF8, DNAAF9, DNAI7, DOCK8-AS1, DORIP1, DRC2, EMSY, EPCIP-AS1, EPOP, ERG28, FAAP100,
FAAP20, FAAP24, FAM120A2P, FAM174C, FAM241A, FAM241B, FERRY3, FIMP1, FIRRM, FMC1, FNDC11, FSAF1, FYB2, GATD3, GET3, GOLM2, GON7, GPAT3, GPAT4, GPRASP3, GRK3, HAPSTR1, HDHD5-AS1, HDIP1, HIKESHI,
HOATZ, HPF1, HROB, IFTAP, IHO1, ILRUN, INAVA, INSYN1, INTS13, INTS15, IRX2-DT, JHY, KCNJ5-AS1, KICS2, KNL1, KYAT1, KYAT3, LIAT1, LINC01621, LINC02693, LINC02817, LINC02872, LINC02897, LINC02908, LINC02913,
LINC03042, LTAP1, LY6S-AS1, MACIR, MAIP1, MAPDA, MCUB, MEIOC, METTL26, MICOS13, MIR1915HG, MISO1, MIX23, MOSMO, MRNIP, MTNAP1, MTRES1, MTRFR, MYG1, NAXD, NAXE, NCBP3, NDUFAF8, NICOL1, NKAPD1,
NOCT, NOPCHAP1, ODAD1, ODAD2, ODAD3, ODR4, PAK6-AS1, PAXX, PCOTH, PEAK3, PEX39, PGCKA1, PGGHG, PHAF1, PIERCE1, POLR1G, POPDC1, POPDC1-AS1, PRMT2IP, PRXL2C, QNG1, QTGAL, RAB5IF, RBIS, REX1BD,
RIMOC1, RIOX1, RLIG1, RMC1, RMP64, RNF32-DT, RPP38-DT, RTL10, RTRAF, RUSF1, SAMTOR, SELENOH, SGF29, SHFL, SHLD1, SLF1, SLIRP-OT1, SMIM29, SNHG28, SNHG32, SPACA9, SPINDOC, SPMIP4, SPOUT1, SPRING1,
STMP1, STUM, SVBP, TCIM, TEDC1, TEDC2, TIMM29, TLE5, TMEM121B, TMEM250, TMEM266, TMEM267, TMEM268, TOP6BL, TRAPPC14, TRIR, TRMO, TSLIG2, TWNK, UQCC6, VMA22, VPS35L, VPS50, VSIR, VXN,
WASHC3, WDCP, XTBD1, YJU2, YJU2B, YWHAH-AS1, ZFTA, ZNF22-AS1, ZNG1A, ZNG1B, ZNG1C, ZNG1E

Gene list: H3K4me3_fibroblast of lung_hg19_1
